# PD129489

Organism: Homo sapiens
Source: Probes & Drugs

Targets (5):
- HTR3A (5-hydroxytryptamine receptor 3A): biochemical pActivity 7.44
- HTR3B (5-hydroxytryptamine receptor 3B): biochemical pActivity 7.44
- HTR3C (5-hydroxytryptamine receptor 3C): biochemical pActivity 7.44
- HTR3D (5-hydroxytryptamine receptor 3D): biochemical pActivity 7.44
- HTR3E (5-hydroxytryptamine receptor 3E): biochemical pActivity 7.44
